pigmentation disease
Mus musculus, Alliance of Genome Resources disease annotations

A skin disease that is characterized by discoloration of the skin.

Identifier: DOID:10123
Synonyms: Ito Syndrome; Pigmentation Disorder; Pigmentation Disorders; Schamberg's disease; Schamberg disease; Schambergs disease
Parent terms: is a skin disease; is a Pathologic Processes
Child terms with annotated genes: xeroderma pigmentosum (12); yellow nail syndrome (1); ADULT syndrome (1); dyschromatosis symmetrica hereditaria (1); dyschromatosis universalis hereditaria (2); Griscelli syndrome (5); inflammatory poikiloderma with hair abnormalities and acral keratoses (1); X-linked reticulate pigmentary disorder (1); terminal osseous dysplasia (1); Bloch-Sulzberger syndrome (2); Partington syndrome (1); neonatal jaundice (8); acanthosis nigricans (4); Cafe-au-Lait Spots (2); Hyperpigmentation (15); Waardenburg Syndrome Type 4 (3); Hypopigmentation (80)
Evidence codes: IEA electronic annotation

Associated genes (16):
- Mmp9 (matrix metallopeptidase 9): implicated via orthology, IEA based on MMP9 (Hsa)
- Tpcn2 (two pore segment channel 2): implicated via orthology, IEA based on TPCN2 (Hsa)
- Kitl (kit ligand): implicated via orthology, IEA based on KITLG (Hsa)
- Herc2 (HECT and RLD domain containing E3 ubiquitin protein ligase 2): implicated via orthology, IEA based on HERC2 (Hsa)
- a (nonagouti): implicated via orthology, IEA based on ASIP (Hsa)
- Slc45a2 (solute carrier family 45, member 2): implicated via orthology, IEA based on SLC45A2 (Hsa)
- Tyrp1 (tyrosinase-related protein 1): implicated via orthology, IEA based on TYRP1 (Hsa)
- Mc1r (melanocortin 1 receptor): implicated via orthology, IEA based on MC1R (Hsa)
- Slc24a4 (solute carrier family 24 (sodium/potassium/calcium exchanger), member 4): implicated via orthology, IEA based on SLC24A4 (Hsa)
- Vdr (vitamin D (1,25-dihydroxyvitamin D3) receptor): implicated via orthology, IEA based on VDR (Hsa)
- Irf4 (interferon regulatory factor 4): implicated via orthology, IEA based on IRF4 (Hsa)
- Rab27a (RAB27A, member RAS oncogene family): implicated via orthology, IEA based on RAB27A (Hsa)
- Oca2 (oculocutaneous albinism II): implicated via orthology, IEA based on OCA2 (Hsa)
- Eln (elastin): marker via orthology, IEA based on ELN (Hsa)
- Tyr (tyrosinase): implicated via orthology, IEA based on TYR (Hsa)
- Ednrb (endothelin receptor type B): implicated via orthology, IEA based on Ednrb (Rno)

Further genes annotated to more specific terms (122):
Nsf, Slco1a4, Lrmda, Fgfr2, Snapin, Bloc1s6, Flna, Cacna1f, Ikbkg, Nf1, Ddb2, C4b, Ap3b1, Celsr1, Mitf, Vps33a, Raf1, Myo5b, Slc7a11, Bloc1s4, Pofut1, Hgf, Nlrp1a, G6pdx, Il13,
Mbl2, Cxcr4, Bloc1s1, Hps1, Slc2a3, Foxd3, Hps6, Tgfb1, Ctla4, Ddb1, Ercc2, G6pd2, Myo5c, Tlr2, Mlph, Wdfy3, Kras, Nsdhl, Kit, Ltv1, Kxd1, Slco1a1, H2-Eb2, Pola1, Sash1,
Adar, Myg1, Ptpn11, Esr1, Comt, Sod2, Rdx, Tbc1d4, Sox10, Ifng, Ercc4, Wdfy4, Ugt1a2, Abcc2, Cat, Il1a, Tlr4, Il4, H2-Aa, Hps4, Plcd1, Il2, Fgfr3, Abcb6, Krt14,
Ccz1, Slc24a5, Stk11, Lyst, Psmb9, Poglut1, Xpc, Hps3, Il17a, C4a, Ercc6, Edn3, Bloc1s5, H2-Ab1, Ercc1, Adam10, Dct, Nlrp1b, Xpa, Ccl5, Cast, Abcc3, Tnf, Ap3d1, Dtnbp1,
Polh, Snai2, Myo5a, Ercc5, Trp63, Bloc1s3, Terf2, Gpr143, Ercc3, Ncstn, Bloc1s2, Krt5, Rab38, H2-Eb1, Hps5, Dstyk, Hspa1a, Rabggta, Ptpn22, Braf, Spred1, Arx
